nucleoside transport
Sus scrofa, Gene Ontology annotations

The directed movement of a nucleoside, a nucleobase linked to either beta-D-ribofuranose (ribonucleoside) or 2-deoxy-beta-D-ribofuranose, (a deoxyribonucleotide), into, out of or within a cell, or between cells, by means of some agent such as a transporter or pore.

Identifier: GO:0015858
Parent terms: is a nucleobase-containing compound transport; is a carbohydrate derivative transport
Child terms with annotated genes: pyrimidine nucleoside transport (5); adenosine transport (3); inosine transport (2); nucleoside transmembrane transport (8)
Aspect: biological process
Evidence codes: IEA electronic annotation

Genes annotated directly (2):
- SLC29A2 (solute carrier family 29 member 2): involved in, IEA
- SLC29A3 (solute carrier family 29 member 3): involved in, IEA

Further genes annotated to more specific terms (6):
- SLC25A26 (solute carrier family 25 member 26)
- SLC28A1 (solute carrier family 28 member 1)
- SLC28A2 (solute carrier family 28 member 2)
- SLC28A3 (solute carrier family 28 member 3)
- SLC29A1 (solute carrier family 29 member 1)
- SLC29A4 (solute carrier family 29 member 4)
